muscle cell of larval thoracic ventral intersegmental muscle 5
Drosophila melanogaster, Alliance of Genome Resources curated wild-type expression

Any muscle cell (FBbt:00005074) that is part of some larval thoracic ventral intersegmental muscle 5 (FBbt:00058350).

Identifier: FBbt:00000519
Synonyms: VIS5 cell
Parent terms: is a larval thoracic ventral intersegmental muscle cell; part of larval thoracic ventral intersegmental muscle 5

Genes expressed here (1):
- FoxL1 (Forkhead box L1): (embryonic stage 17, immunohistochemistry) PMID:27618755; (embryonic stage 16, immunohistochemistry) PMID:27618755; 3 more
